Cell type: Outer muscularis, Intestine
Species: Homo sapiens
Database: singleCellBase
Subtypes: OM
Papers: Spatiotemporal analysis of Human intestinal development at single-cell resolution
Tissue: Intestine

Markers, PMID 33406409 (7):
- ACTG2 (actin gamma 2, smooth muscle)
- BCHE (butyrylcholinesterase)
- CAPN3 (calpain 3)
- FOXF2 (forkhead box F2)
- IGFBP5 (insulin like growth factor binding protein 5)
- MYH11 (myosin heavy chain 11)
- TAGLN (transgelin)
